Organism: Mus musculus
Source: Alliance of Genome Resources disease annotations
Evidence codes: IEA electronic annotation

Associated genes (1):
- Pde11a (phosphodiesterase 11A): implicated via orthology, IEA based on PDE11A (Hsa)

Disease: primary pigmented nodular adrenocortical disease 2
A primary pigmented nodular adrenocortical disease that has material basis in heterozygous mutation in the PDE11A gene on chromosome 2q31.2.
Identifier: DOID:0070547
Synonyms: adrenal Cushing syndrome, due to PPNAD2; Pigmented Micronodular Adrenocortical Disease, Primary, 2; PPNAD2
Parent terms: is a autosomal dominant disease; is a primary pigmented nodular adrenocortical disease
